GO term: sperm DNA condensation
Species: Danio rerio
Database: Gene Ontology annotations
Description: The progressive compaction of the spermatid chromatin so that it reaches a level of condensation that is not compatible with nuclear activities such as transcription or DNA replication.
Identifier: GO:0035092
Synonyms: sperm chromatin condensation
Parent terms: is a chromatin organization; part of spermatid nucleus differentiation
Aspect: biological process
Evidence codes: ISS sequence or structural similarity

Genes annotated directly (2):
- piwil1 (piwi-like RNA-mediated gene silencing 1): involved in, ISS
- rnf8 (ring finger protein 8, E3 ubiquitin protein ligase): involved in, ISS
